GO term: aminomethyltransferase activity
Species: Drosophila melanogaster
Database: Gene Ontology annotations
Description: Catalysis of the reaction: N(6)-[(R)-S(8)-aminomethyldihydrolipoyl]-L-lysyl-[protein] + (6S)-5,6,7,8-tetrahydrofolate = N(6)-[(R)-dihydrolipoyl]-L-lysyl-[protein] + (6R)-5,10-methylene-5,6,7,8-tetrahydrofolate + NH4+.
Identifier: GO:0004047
Parent terms: is a hydroxymethyl-, formyl- and related transferase activity
Aspect: molecular function
Evidence codes: IBA biological aspect of ancestor; IEA electronic annotation; ISS sequence or structural similarity

Genes annotated directly (1):
- CG6415 (uncharacterized protein): enables, IEA; ISS; IBA
